Organism: Homo sapiens
Source: Harmonizome dataset GeneSigDB Published Gene Signatures
Set type: PubMedID
Association: gene-PubMedID associations by PubMedID of publication reporting gene signature
Measurement: association by data aggregation

Genes (91):
- ADM (adrenomedullin)
- ANG (angiogenin)
- ANGPTL4 (angiopoietin like 4)
- ANKRD36B (ankyrin repeat domain 36B)
- ANXA10 (annexin A10)
- ATF3 (activating transcription factor 3)
- ATP2C2 (ATPase secretory pathway Ca2+ transporting 2)
- BHLHE40 (basic helix-loop-helix family member e40)
- BNIP3 (BCL2 interacting protein 3)
- BNIP3L (BCL2 interacting protein 3 like)
- BTG1 (BTG anti-proliferation factor 1)
- CA9 (carbonic anhydrase 9)
- CCL20 (C-C motif chemokine ligand 20)
- CDCP1 (CUB domain containing protein 1)
- CLEC2B (C-type lectin domain family 2 member B)
- CXCL1 (C-X-C motif chemokine ligand 1)
- CXCL2 (C-X-C motif chemokine ligand 2)
- CXCL3 (C-X-C motif chemokine ligand 3)
- CXCL8 (C-X-C motif chemokine ligand 8)
- DDIT4 (DNA damage inducible transcript 4)
- DEPP1 (DEPP autophagy regulator 1)
- DPYSL4 (dihydropyrimidinase like 4)
- DUSP1 (dual specificity phosphatase 1)
- DUSP6 (dual specificity phosphatase 6)
- EFNA1 (ephrin A1)
- ENO2 (enolase 2)
- ETS2 (ETS proto-oncogene 2, transcription factor)
- F11R (F11 receptor)
- FAM162A (family with sequence similarity 162 member A)
- FOSL1 (FOS like 1, AP-1 transcription factor subunit)
- G0S2 (G0/G1 switch 2)
- GDF15 (growth differentiation factor 15)
- GJA1 (gap junction protein alpha 1)
- GOLGA8A (golgin A8 family member A)
- HAS2 (hyaluronan synthase 2)
- HILPDA (hypoxia inducible lipid droplet associated)
- HSPA6 (heat shock protein family A (Hsp70) member 6)
- ICAM1 (intercellular adhesion molecule 1)
- IER3 (immediate early response 3)
- IFI27 (interferon alpha inducible protein 27)
- IFI44L (interferon induced protein 44 like)
- IGFBP3 (insulin like growth factor binding protein 3)
- IL1B (interleukin 1 beta)
- IL1RAP (interleukin 1 receptor accessory protein)
- INSIG2 (insulin induced gene 2)
- IRF7 (interferon regulatory factor 7)
- ISG20 (interferon stimulated exonuclease gene 20)
- ITGA2 (integrin subunit alpha 2)
- ITPR1 (inositol 1,4,5-trisphosphate receptor type 1)
- JUN (Jun proto-oncogene, AP-1 transcription factor subunit)
- LAMA4 (laminin subunit alpha 4)
- LAMB3 (laminin subunit beta 3)
- LIF (LIF interleukin 6 family cytokine)
- LOX (lysyl oxidase)
- MSH3 (mutS homolog 3)
- MT1H (metallothionein 1H)
- MUC1 (mucin 1, cell surface associated)
- MXI1 (MAX interactor 1, dimerization protein)
- NAMPT (nicotinamide phosphoribosyltransferase)
- NDRG1 (N-myc downstream regulated 1)
- NFIL3 (nuclear factor, interleukin 3 regulated)
- NFKBIA (NFKB inhibitor alpha)
- NT5E (5'-nucleotidase ecto)
- OR12D2 (olfactory receptor family 12 subfamily D member 2)
- PDK1 (pyruvate dehydrogenase kinase 1)
- PHLDA1 (pleckstrin homology like domain family A member 1)
- PLA2G4A (phospholipase A2 group IVA)
- PLIN2 (perilipin 2)
- PPP1R15A (protein phosphatase 1 regulatory subunit 15A)
- PPP1R3C (protein phosphatase 1 regulatory subunit 3C)
- RELB (RELB proto-oncogene, NF-kB subunit)
- SAT1 (spermidine/spermine N1-acetyltransferase 1)
- SERPINA3 (serpin family A member 3)
- SERPINB4 (serpin family B member 4)
- SERPINE1 (serpin family E member 1)
- SLC2A14 (solute carrier family 2 member 14)
- SLC2A3 (solute carrier family 2 member 3)
- SLCO4A1 (solute carrier organic anion transporter family member 4A1)
- SOD2 (superoxide dismutase 2)
- SPAG4 (sperm associated antigen 4)
- STC1 (stanniocalcin 1)
- STC2 (stanniocalcin 2)
- TBC1D3F (TBC1 domain family member 3F)
- TFPI2 (tissue factor pathway inhibitor 2)
- TMEM158 (transmembrane protein 158)
- TMEM184B (transmembrane protein 184B)
- TMEM45A (transmembrane protein 45A)
- TNFAIP3 (TNF alpha induced protein 3)
- TNIP1 (TNFAIP3 interacting protein 1)
- TPBG (trophoblast glycoprotein)
- UPK1A (uroplakin 1A)

Set: 15744745-Table2a
Study: PMID:15744745
Link: http://genesigdb.org/genesigdb/signaturedetail.jsp?signatureId=15744745-Table2a
